B3GALT5-AS1 (Homo sapiens): relations recorded in MSigDB transcription factor motif sets

B3GALT5-AS1 has its expression controlled by CRX; MAZ; PAX2.